Organism: Homo sapiens
Source: ChEA3 tissue library, breast
Content: genes co-expressed with the factor in samples of this tissue

Co-expressed genes (300):
ZNF443 ZNF627 UBE4A PRELID3B ZNF12 HMGN1 TBK1 RBAK ZFP1 ZNF57 NRAS PPP6R3 MIER3 BRWD1 ZBTB6 SIKE1 CCNT1 CSDE1 MATR3 EPB41L5 RPS6KB1 GNA13 SPOPL MB21D2 DDX6
APPBP2 ZNF433 ZNF572 SRP54 RPE COIL CLTC NBN CCDC47 ZNF410 MED13 ZNF140 OTUD6B RNF139 DHX9 SLC35A1 BCAS2 INTS2 DHX40 TRIM37 TBC1D30 CAND1 SLC25A24 LRRC1 PLEKHF2
MAP4K3 MAP10 SOCS4 FASTKD3 SNX4 INPP4B ZNF564 PDIK1L TASP1 TADA1 ZFP62 C3orf38 ZNF138 ZNF845 CEP15 DPM1 DCAF13 SLC9A2 BAGE2 NOL11 NUDT12 TOP2B USP32 ZNF799 SETD3
SRSF1 COP1 ZNF887P MREG AZIN1 HENMT1 ARFIP1 ZNF217 TLK2 GPHRB HEATR6 ZNF510 PSMD6 NCOA3 VANGL1 DCP2 ZDHHC20 ZNF77 ZMYND11 FAM106DP METTL18 CRNKL1 COG3 NIF3L1 RP11-556O9.4
BRIP1 IDE TIMM9P2 TAF7 SMG8 ZNF680 ATPSCKMT ATMIN DMRTA1 EXOC6 RP3-382I10.7 ALKBH1 SKA2 CSTF1 AGGF1 RAB22A GSKIP HECTD1 ANKRD46 PSMD12 RAD54B NMD3 CPNE3 NRIP1 OSGIN2
KDM5B ARHGAP12 POLR3F POC5 VPS45 MYL12B TAF9B FAM91A1 TRUB1 ARPP19 CMTR2 ZNF625-ZNF20 ZNF322 ZSCAN32 SP3 DNA2 SPTSSB LARP4 SPICE1 ZNF254 CHD6 THOC7 ERI2 PALB2 E2F6
CASP7 TWF1 NELFCD GRHL2 AP1G1 PRMT6 PARG PDS5B DHX15 TRIQK PPP1R15B ANKRD18EP RPL7P39 GDI2 SIX4 PARD6B PAWR DPY19L4 ALG10 XPO1 GOLGA5 XRCC5 B3GALNT1 CDYL2 SYTL2
VCPKMT PPM1D RFC3 ZNF84 SUCO FANCM HNRNPH2 RP13-359K18.1 TDRKH HIPK1 FAM199X RAD17 TUBD1 PPP1R3D PRKAR1A MSL3B PSMC2 CNOT11 GPD1L KANSL2 VMP1 RBM12B ZBTB26 FAM120AOS KMT5B
TPTE EIF5 RTF2 STRBP VSIG10 PSPC1 EIF4B AP4E1 ASNSD1 ZNF252P TDG GPR160 OSBPL11 WDR20 RBM27 HLTF BAG5 MMADHC LYSET GLE1 SF3B1 FTSJ3 ZNF239 TYW2 PLS1
GZF1 GNPNAT1 ATP6V1C1 EIF2S1 ZNF761 NFYB DDX20 TCFL5 TRPM7 ENOPH1 BAMBI ZNF14 SLC38A1 PFDN4 LEO1 SACK1B MSH2 ZNF287 ZNF146 ATF1 SLC25A15 GLRX5 KLHL12 RRN3 AP1AR
ZBED8 ZNF700 SCAF8 NET1 FREM2 OXR1 TRMT10A SMARCD2 DCDC2 ZBTB41 STYX ATP9A SMIM15 ATP5F1C SET ZNF75D ERCC6L2 TMX1 ZMYM2 FOXA1 RAB5A SLC2A3P4 DICER1 DCUN1D1 LNX2
NRBP1 PCNPP1 TMEM184C FBXO34 MYO5C NSMCE2 STAM2 SLC25A14 PPP4R2 NUCKS1 DCPH1 PPAT DCLRE1B NAA50 CCDC117 INTS8 COMMD10 AC068533.7 ATP6V1G1 TOPBP1 RMP64 SKIC8 ERH TIGD7 KRT18

Transcription factor: ZNF823 (zinc finger protein 823)
